TAP binding
Rattus norvegicus, Gene Ontology annotations

Binding to TAP protein, transporter associated with antigen processing protein. TAP protein is a heterodimeric peptide transporter consisting of the subunits TAP1 and TAP2.

Identifier: GO:0046977
Parent terms: is a protein binding
Child terms with annotated genes: TAP1 binding (4); TAP2 binding (4)
Aspect: molecular function
Evidence codes: ISO sequence orthology

Genes annotated directly (1):
- RT1-CE16 (RT1 class I, locus CE16): enables, ISO

Further genes annotated to more specific terms (4):
- RT1-CE5 (RT1 class I, locus CE5)
- Tap1 (transporter 1, ATP binding cassette subfamily B member)
- Tap2 (transporter 2, ATP binding cassette subfamily B member)
- Tapbp (TAP binding protein)
